# intermembrane lipid transporter complex

Organism: Macaca mulatta
Source: Gene Ontology annotations
Aspect: cellular component
Evidence codes: IEA electronic annotation

A protein complex that mediates the transport of lipids between membranes, in which a lipid molecule or molecules is transferred through an aqueous phase from the outer leaflet of a donor membrane to the outer leaflet of an acceptor membrane.

Genes annotated directly: part of, IEA (5):
- OSBPL10 (oxysterol binding protein like 10)
- OSBPL11 (oxysterol binding protein like 11)
- OSBPL5 (oxysterol binding protein like 5)
- OSBPL8 (oxysterol binding protein like 8)
- OSBPL9 (oxysterol binding protein like 9)

Identifier: GO:7770015
Parent terms: is a transporter complex
